Set: neurogenic arthropathy
Species: Homo sapiens
Database: Harmonizome dataset DISEASES Text-mining Gene-Disease Association Evidence Scores
Set type: disease
Association: gene-disease associations from automated text-mining of biomedical literature
Measurement: association by text-mining

Genes (7):
HBA1, F8, HBA2, CD34, ALPG, ALPP, ALPL
